# GOCC_CYTOPLASMIC_REGION

Organism: Mus musculus
Source: MSigDB 2026.2.Mm, GO cellular component

cytoplasmic region

Members (46):
- Akr1b1 (aldo-keto reductase family 1 member B)
- Arhgap19 (Rho GTPase activating protein 19)
- Bsn (bassoon)
- Clasp1 (CLIP associating protein 1)
- Clasp2 (CLIP associating protein 2)
- Cntf (ciliary neurotrophic factor)
- Ctbp1 (C-terminal binding protein 1)
- Ctbp2 (C-terminal binding protein 2)
- Ctnna2 (catenin alpha 2)
- Ctnnb1 (catenin beta 1)
- Ctnnd1 (catenin delta 1)
- Dctn1 (dynactin 1)
- Erc1 (ELKS/RAB6-interacting/CAST family member 1)
- Erc2 (ELKS/RAB6-interacting/CAST family member 2)
- Fabp1 (fatty acid binding protein 1, liver)
- Fabp2 (fatty acid binding protein 2, intestinal)
- Gck (glucokinase)
- Gpsm2 (G-protein signalling modulator 2 (AGS3-like, C. elegans))
- Gucy1b1 (guanylate cyclase 1, soluble, beta 1)
- Hamp (hepcidin antimicrobial peptide)
- Hamp2 (hepcidin antimicrobial peptide 2)
- Insc (INSC spindle orientation adaptor protein)
- Iqsec2 (IQ motif and Sec7 domain 2)
- Khdc3 (KH domain containing 3, subcortical maternal complex member)
- Mark2 (MAP/microtubule affinity regulating kinase 2)
- Myo5b (myosin VB)
- Nlrp5 (NLR family, pyrin domain containing 5)
- Nr3c2 (nuclear receptor subfamily 3, group C, member 2)
- Numa1 (nuclear mitotic apparatus protein 1)
- Osbpl2 (oxysterol binding protein-like 2)
- Pclo (piccolo (presynaptic cytomatrix protein))
- Phldb1 (pleckstrin homology like domain, family B, member 1)
- Phldb2 (pleckstrin homology like domain, family B, member 2)
- Pick1 (protein interacting with C kinase 1)
- Pkd2 (polycystin 2, transient receptor potential cation channel)
- Ppfia3 (protein tyrosine phosphatase, receptor type, f polypeptide (PTPRF), interacting protein (liprin), alpha 3)
- Prkcz (protein kinase C, zeta)
- Ranbp1 (RAN binding protein 1)
- Rimbp2 (RIMS binding protein 2)
- Rims1 (regulating synaptic membrane exocytosis 1)
- Rims2 (regulating synaptic membrane exocytosis 2)
- Rims3 (regulating synaptic membrane exocytosis 3)
- Sapcd2 (suppressor APC domain containing 2)
- Sptbn5 (spectrin beta, non-erythrocytic 5)
- Stxbp1 (syntaxin binding protein 1)
- Tchp (trichoplein, keratin filament binding)

Exact source: GO:0099568
